Organism: Homo sapiens
Source: DisGeNET, all sources
Class: Disease or Syndrome

Score below 0.1, mostly text-mined (14):
CXCL8 IL10 MMP8 MMP9 SFTPD TIMP1 CYSLTR1 IL22 DEFB103B IL21 SCGB3A1 DEFB103A SFTPA1 SFTPA2

Disease: Hypertrophy of adenoids
UMLS: C0149825
